Kinase: PRKCI (protein kinase C iota)
Species: Homo sapiens
Database: KEA3, HIPPIE library
Content: binding partners from HIPPIE

Interacting proteins (128):
ADAP1, AMOT, ANXA1, APP, ARHGAP17, ARHGEF16, BAD, CASK, CASP8, CCND1, CD44, CDC37, CDC42, CDK7, CEP135, CHUK, CRX, CTBP1, CTNNA1, DCAF7, DUS1L, EIF4ENIF1, ELAVL1, ELF3, ESR2,
FABP4, FARP2, FGB, FRS2, FRS3, FYN, GAB1, GABARAP, GABARAPL1, GABARAPL2, GAPDH, GLI1, GPR156, HNRNPL, HSP90AA1, HSP90AB1, IKBKB, IKBKG, IL1RAP, INSR, IRAK1, KBTBD7, KERA, KIF23, LLGL2,
MAGED2, MAP1LC3A, MAP1LC3B, MAP2K1, MAP2K5, MARK2, MARK4, MASTL, MBP, MTMR4, MYO10, NFKB1, NFKBIA, NGEF, NIPSNAP1, NIPSNAP2, NPM1, PARD3, PARD6A, PARD6B, PARD6G, PCM1, PDGFD, PDPK1, PIK3CA,
PIK3CB, PIK3CD, PIK3CG, PIK3R1, PIK3R2, PIK3R3, PNMA1, PPM1A, PPM1B, PPP2CA, PPP2CB, PPP2R1A, PPP2R1B, PPP2R2B, PRKCZ, RAB2A, RAB4A, RAC1, RAPGEF2, RASSF8, RBM14, RHOJ, RHOQ, RIPK1, RIPK2,
RIPK4, RPA2, SFPQ, SLX4, SMG1, SOX2, SQSTM1, SRC, SREBF1, SSB, TMEM17, TMEM208, TRADD, TRIM25, TRIP10, TSC22D1, TTR, UBD, UBE2D2, UBE2M, USP20, USP21, VHL, WWC1, XPO1,
YWHAH, YWHAZ, ZNF609
